subtelomeric heterochromatin formation
Mus musculus, Gene Ontology annotations

The compaction of chromatin into heterochromatin at the subtelomeric region.

Identifier: GO:0031509
Synonyms: chromatin silencing at telomere; heterochromatic silencing at telomere; subtelomeric heterochromatin assembly; subtelomeric silencing; telomere chromatin silencing; Telomere Position Effect
Parent terms: is a constitutive heterochromatin formation
Aspect: biological process
Evidence codes: IBA biological aspect of ancestor; IEA electronic annotation; IGI genetic interaction; IMP mutant phenotype; ISO sequence orthology; ISS sequence or structural similarity

Genes annotated directly (9):
- Daxx (Fas death domain-associated protein): involved in, IMP PMID:20651253; ISO
- Ezh1 (enhancer of zeste 1 polycomb repressive complex 2 subunit): involved in, IGI with UniProtKB:P38827 PMID:9214638
- Sirt1 (sirtuin 1): involved in, IBA
- Hat1 (histone aminotransferase 1): involved in, IEA
- Rif1 (replication timing regulatory factor 1): involved in, IMP PMID:24735877
- Atrx (ATRX, chromatin remodeler): involved in, IMP PMID:20211137; ISS; IEA; ISO
- Sirt6 (sirtuin 6): involved in, IEA; ISO
- Dot1l (DOT1 like histone lysine methyltransferase): involved in, IBA
- Ezh2 (enhancer of zeste 2 polycomb repressive complex 2 subunit): involved in, IEA; ISO
